# Apolipoprotein E, Deficiency or Defect of

Organism: Homo sapiens
Source: Rat Genome Database disease ontology annotations
Evidence codes: IAGP association of genotype and phenotype

Genes annotated directly (1):
- APOE (apolipoprotein E): IAGP from ClinVar; IAGP from ClinVar PMID:10432380; IAGP from ClinVar PMID:22949395; 1 more

Further genes annotated to more specific terms (4):
LDLR LDLRAP1 APOA5 APOC3

Identifier: DOID:9003468
Parent terms: is a lipid metabolism disorder
Child terms with annotated genes: hyperlipoproteinemia type III (5)
